Conus neocostatus: curated Gene Ontology annotations
Source: UniProt-GOA
Evidence codes: EXP inferred from experiment

extracellular region (cellular component, GO:0005576)
- P0DRL4 (Alpha-conotoxin NcIA/NcIA[E15gamma]): located in, EXP PMID:39880316
